Organism: Homo sapiens
Source: Enrichr library Rare Diseases AutoRIF ARCHS4 Predictions
Set type: genes associated with a disease
Resource: https://amp.pharm.mssm.edu/geneshot/

Genes (200):
MVP ALB GBP2 RASSF5 SERPINA4 ICAM1 IRF5 MGAT1 CYP2C9 ANXA11 RELB LITAF CTSA APOC1 SDS FURIN C2 RPS6KA1 ELF4 IFI35 MYO9B STX11 C4BPA CYTH4 TBXAS1
ARAP1 CD53 ARRB2 APOL3 LGALS9 IRF1 IKBKG ARPC1B AMBP HLA-E APOC4-APOC2 GSTK1 VASP TNIP1 PLEKHO2 ACSL1 PROC ORM1 PIK3AP1 CASP4 STXBP2 GNAI2 CEBPB DPP7 EHD1
PPP1R18 PILRA IRF9 ITIH1 AP5B1 TOM1 RNF19B PRKCD ITGAX GRAMD1A SPI1 SIGLEC9 ORM2 F11 TNFAIP2 ZC3H12A ANGPTL3 TAP1 SQOR THEMIS2 TNFRSF1B FMNL1 TICAM1 TNFRSF1A SHFL
CTDSP1 CPB2 LILRB2 NFKB2 MTND4P20 LAPTM5 GPSM3 WAS SLC2A2 LRG1 SLC22A1 EMILIN2 SUN2 ARHGAP4 H6PD GLYCTK CD4 ARHGAP45 SH3BP1 CTSZ MAN2B1 PSAP AGXT AMPD3 GRN
CFHR5 C8A AFM LILRB4 TPP1 IL10RA TRIM25 HLA-B CFB SBNO2 EFHD2 PARP10 FERMT3 TMEM127 ARG1 SERPINA1 SIGLEC1 HLA-A PLG LCP2 APOH OSCAR ABCD1 GAA MYO1G
ITIH4 CSK CYBA CTSH RXRA APOA5 CREG1 UNC93B1 TMBIM1 SLCO1B1 ACSM5 ARHGAP27 NUCB1 CCR5 RP5-966M1.6 SLC66A2 CYP27A1 MAT1A LSP1 OGFR HCLS1 NINJ1 PIM3 STAT6 HLA-DRB1
ADORA2A TCIRG1 FGL1 SIRPA TGFB1 GMIP PAH FCGRT SLC15A3 STAT5A IL6R MAP2K3 MOB3C MBL2 HCK TRAF1 HSD17B6 C4A DPYS DHX58 TNFRSF14 HAO1 HPR IL4R ACAA1
ARSA RHOG CD14 PIK3R5 GAK PTPN6 CD68 ASGR2 C1RL NFKB1 ITIH3 TGOLN2 STK40 F9 HGD TYMP UGT2B7 PARP12 RIN3 BCL3 MAPKAPK2 LILRB3 PPM1M CYTH1 C8B

Set: Acquired hemophilia
